Gene set: Phosphoadenosine phosphosulfate
Species: Homo sapiens
Database: Harmonizome dataset HMDB Metabolites of Enzymes
Link: http://www.hmdb.ca/metabolites/HMDB01134
Set type: metabolite
Association: protein-metabolite associations by manual literature curation
Measurement: association by literature curation

Genes (41):
- BPNT1 (3'(2'), 5'-bisphosphate nucleotidase 1)
- BPNT2 (3'(2'), 5'-bisphosphate nucleotidase 2)
- CHST1 (carbohydrate sulfotransferase 1)
- CHST11 (carbohydrate sulfotransferase 11)
- CHST12 (carbohydrate sulfotransferase 12)
- CHST13 (carbohydrate sulfotransferase 13)
- CHST14 (carbohydrate sulfotransferase 14)
- CHST15 (carbohydrate sulfotransferase 15)
- CHST3 (carbohydrate sulfotransferase 3)
- CHST7 (carbohydrate sulfotransferase 7)
- ENPP1 (ectonucleotide pyrophosphatase/phosphodiesterase 1)
- ENPP3 (ectonucleotide pyrophosphatase/phosphodiesterase 3)
- GAL3ST1 (galactose-3-O-sulfotransferase 1)
- HS3ST1 (heparan sulfate-glucosamine 3-sulfotransferase 1)
- HS3ST2 (heparan sulfate-glucosamine 3-sulfotransferase 2)
- HS3ST3A1 (heparan sulfate-glucosamine 3-sulfotransferase 3A1)
- HS3ST3B1 (heparan sulfate-glucosamine 3-sulfotransferase 3B1)
- HS3ST4 (heparan sulfate-glucosamine 3-sulfotransferase 4)
- HS3ST5 (heparan sulfate-glucosamine 3-sulfotransferase 5)
- HS3ST6 (heparan sulfate-glucosamine 3-sulfotransferase 6)
- HS6ST1 (heparan sulfate 6-O-sulfotransferase 1)
- HS6ST2 (heparan sulfate 6-O-sulfotransferase 2)
- HS6ST3 (heparan sulfate 6-O-sulfotransferase 3)
- NDST1 (N-deacetylase and N-sulfotransferase 1)
- NDST2 (N-deacetylase and N-sulfotransferase 2)
- NDST3 (N-deacetylase and N-sulfotransferase 3)
- NDST4 (N-deacetylase and N-sulfotransferase 4)
- PAPSS1 (3'-phosphoadenosine 5'-phosphosulfate synthase 1)
- PAPSS2 (3'-phosphoadenosine 5'-phosphosulfate synthase 2)
- SLC35B2 (solute carrier family 35 member B2)
- SLC35B3 (solute carrier family 35 member B3)
- SULT1A1 (sulfotransferase family 1A member 1)
- SULT1A2 (sulfotransferase family 1A member 2)
- SULT1A3 (sulfotransferase family 1A member 3)
- SULT1C3 (sulfotransferase family 1C member 3)
- SULT1E1 (sulfotransferase family 1E member 1)
- SULT2A1 (sulfotransferase family 2A member 1)
- SULT2B1 (sulfotransferase family 2B member 1)
- SULT6B1 (sulfotransferase family 6B member 1)
- TPST1 (tyrosylprotein sulfotransferase 1)
- TPST2 (tyrosylprotein sulfotransferase 2)
